SRCAP (Snf2 related CREBBP activator protein)
Homo sapiens, ChEA3 tissue library, adipose

Content: genes co-expressed with the factor in samples of this tissue

Co-expressed genes (300):
MTCL2, EP300, CREBBP, KMT2D, SPEN, NCOA6, YLPM1, ZNF142, FAM193A, ERC1, SRRM2, SCAF4, HECTD4, ZNF609, ATXN2, POM121, GATAD2B, HCFC1, TMEM131, KMT2A, LARP1, NFIC, SETD5, KANSL1, MAML3,
BRD4, CDK12, HIPK2, HUWE1, NUP214, CDC42BPB, PCNT, PRDM2, PRRC2B, ANKRD11, POM121C, SPDYE16, BPTF, PROSER3, ARID1A, GPATCH8, WNK1, PEAK1, KAT6B, PRRC2C, CLASP1, ZMIZ1, POLR2A, CDC42BPA, RP11-274B21.1,
ZFHX4, MBD5, KMT2E, TRRAP, TTC28, SIN3A, KMT2C, AC090094.1, CNOT4, EP400, ARHGAP35, SYNRG, SEC16A, ABI2, ASH1L, BAZ2A, CREB3L2, NHSL2, NCOR2, SZT2, TMEM106A, MEF2D, PRPF8, CBX5, SMARCC2,
ZNF592, FOXK1, NFIX, SAP130, MED12, PRR12, TUT4, MNT, C2CD3, CLEC16A, RUNX1T1, ARHGEF11, PCDHB13, MAML1, MPV17L, ANKRD17, MAP4, NFX1, POLR2J3, AUTS2, EP400P1, RBM28, HYPK, CBFA2T2, KAT6A,
PHF12, AAK1, PHF21A, AC073333.1, PTPN14, ATN1, RERE, TTC34, WASF2, GIGYF2, TJP1, BRD10, NBPF9, LARP4B, RP11-216M21.1, NCOR1, DNHD1, HSPG2, HERC2, AC141586.5, NPIPB4, ALG11, NOPCHAP1, PTPRS, ZZEF1,
BOD1L1, RILPL1, VPS13B, CHD6, RREB1, MLXIP, RP11-188C12.2, BICRA, PHACTR4, FBXL20, STAG3, PLEKHM1P1, BCAS3, ALMS1, STXBP1, BCL9L, MRNIP, DIP2C-AS1, EHMT1, ATP11A, RP11-124L9.2, UTRN, MTRFR, CYB5R5, ATF7,
WTIP, PATE4, MYCBP2, TCAF2, SPDYE3, BRPF3, RPAP2, NIPBL, RNF214, SAMD4B, ZNF407, RDH16, NRDE2, SP2, USP36, POLE, HTT, ANKRD36B, KCNC4, ZNF814, DPY19L2P2, TREH, R3HDM1, CCDC57, ARID1B,
MAVS, SETD1B, AC008072.1, GTF2IP13, UBR4, CCDC30, C4BPB, CSPG4P12, NAV1, WIPF2, CYP3A5, POTEC, HIVEP1, NF1, ZNF587, FBXL18, PEX26, MYORG, GAB2, SLFN12L, DEPDC5, KIF1B, BAZ2B, ZHX2, KIAA1328,
ZNF618, KALRN, PCDHGB7, PGM5P2, ERVW-1, SPDYE2, CFLAR, ZFYVE26, TMEM63A, ZNF670-ZNF695, PDE6A, CFAP251, ACSM2A, SMCR8, GADL1, GALR1, RP11-452D2.2, CCDC122, GOSR1, PI4KA, STAG3L3, MICAL3, DDX3P1, RASEF, XRCC2,
SRRM1, MAML2, EPS15L1, MED1, PAXIP1, PRRC2A, TAF3, RP11-455G16.1, HNRNPUL1, INO80C, ZNF746, ZNF236, RSF1, RP11-386I23.1, LINC02898, BCL9, SPINK9, USP42, QSER1, MIPOL1, GLB1L3, KDM3B, SYNE2, CLCN2, ADGRL1,
KDM2A, NFIA, UNC80, CTCFL, TAF8, ATP10B, FAM228B, KCNB1, ARHGAP31, MGRN1, ORAI2, TCF20, RP11-15J10.8, ZNF471, GOLGA8R, AFF1, GJC1, FRK, ARHGEF9, SMG7, UGT1A1, USF3, SMG1, RP11-454F8.2, AKNA,
MYLK3, NFAT5, RP11-619A10.1, TEX9, FRMD4A, REL, ANKRD36BP2, GON4L, INTU, PCDH1, AFF3, RP11-536C10.3, ZFP42, ZNF264, ZFP64, ARHGEF5, TAPBP, NEDD4, FUT2, SCAPER, ATXN2L, AKR1B15, NOTCH2NLA, C12orf60, RP11-468E2.4
